Organism: Mus musculus
Source: Mouse Genome Informatics, Mammalian Phenotype annotations of single-gene genotypes

Genes whose perturbation gives this phenotype (1):
- Slc12a1 (solute carrier family 12, member 1): Slc12a1<tm2Haca>/Slc12a1<tm2Haca> PMID:17215439

Phenotype: increased tubuloglomerular feedback response
enhancement of the blood flow control mechanism that is operated in the juxtaglomerular apparatus of the kidney and involved in renal autoregulation by limiting changes in the glomerular filtration rate. TGF responds to changes in the concentration of NaCl in the tubular fluid at the level of the macula densa
Identifier: MP:0031404
Synonyms: enhanced TGF response; enhanced tubuloglomerular feedback response; improved TGF response; improved tubuloglomerular feedback response; increased TGF response
Parent terms: is a abnormal tubuloglomerular feedback response
